Gene set: TCF3 (part 2 of 4)
Species: Homo sapiens
Database: Harmonizome dataset ENCODE Transcription Factor Targets
Description: transcription factor 3. This gene encodes a member of the E protein (class I) family of helix-loop-helix transcription factors. E proteins activate transcription by binding to regulatory E-box sequences on target genes as heterodimers or homodimers, and are inhibited by heterodimerization with inhibitor of DNA-binding (class IV) helix-loop-helix proteins. E proteins play a critical role in lymphopoiesis, and the encoded protein is required for B and T lymphocyte development. Deletion of this gene or diminished activity of the encoded protein may play a role in lymphoid malignancies. This gene is also involved in several chromosomal translocations that are associated with lymphoid malignancies including pre-B-cell acute lymphoblastic leukemia (t(1;19), with PBX1), childhood leukemia (t(19;19), with TFPT) and acute leukemia (t(12;19), with ZNF384). Alternatively spliced transcript variants encoding multiple isoforms have been observed for this gene, and a pseudogene of this gene is located on the short arm of chromosome 9. [provided by RefSeq, Sep 2011] (NCBI Entrez Gene Database, 6929)
Link: http://www.ncbi.nlm.nih.gov/gene/6929
Set type: transcription factor
Association: target gene-transcription factor associations by binding of transcription factor near transcription start site of gene
Measurement: transcription factor DNA-binding by ChIP-seq

Genes, continued:
FAF1, FAH, FAHD1, FAHD2A, FAHD2B, FAIM, FAM110A, FAM111A, FAM111B, FAM114A2, FAM117A, FAM117B, FAM120A, FAM120B, FAM131C, FAM133B, FAM135A, FAM138A, FAM138B, FAM138C, FAM138F, FAM13B, FAM149B1, FAM151B, FAM153CP,
FAM161B, FAM162A, FAM167A, FAM167B, FAM168A, FAM168B, FAM169A, FAM171A2, FAM171B, FAM174A, FAM174B, FAM174C, FAM177A1, FAM182B, FAM185A, FAM201A, FAM20B, FAM20C, FAM216A, FAM217B, FAM218A, FAM219A, FAM219B, FAM221A, FAM222B,
FAM223A, FAM223B, FAM225A, FAM225B, FAM227B, FAM234A, FAM241A, FAM241B, FAM24B, FAM24B-CUZD1, FAM27B, FAM27C, FAM3A, FAM3C, FAM41C, FAM43A, FAM47E, FAM50A, FAM50B, FAM53A, FAM53B, FAM53C, FAM66A, FAM66B, FAM66C,
FAM66D, FAM66E, FAM76A, FAM76B, FAM78A, FAM78B, FAM86B1, FAM86B2, FAM86C1P, FAM86C2P, FAM86DP, FAM86EP, FAM86FP, FAM86HP, FAM89B, FAM8A1, FAM90A1, FAM90A25P, FAM91A1, FAN1, FANCA, FANCC, FANCD2, FANCE, FANCF,
FANCG, FANCI, FANCM, FANK1, FAR1, FARP2, FARSA, FAS, FAS-AS1, FASN, FASTK, FASTKD1, FASTKD2, FASTKD3, FASTKD4, FASTKD5, FAU, FBF1, FBH1, FBL, FBN1, FBP1, FBP2, FBXL12, FBXL13,
FBXL14, FBXL15, FBXL16, FBXL17, FBXL18, FBXL20, FBXL3, FBXL4, FBXL5, FBXL6, FBXL8, FBXO10, FBXO11, FBXO21, FBXO22, FBXO24, FBXO25, FBXO27, FBXO28, FBXO30, FBXO31, FBXO33, FBXO34, FBXO36, FBXO4,
FBXO42, FBXO43, FBXO45, FBXO46, FBXO5, FBXO6, FBXO7, FBXO9, FBXW11, FBXW2, FBXW4, FBXW5, FBXW7, FBXW8, FBXW9, FCER2, FCGR2A, FCGR2B, FCGR2C, FCHO1, FCHO2, FCHSD2, FCMR, FCRLA, FCSK,
FDFT1, FDPS, FDX1, FDX2, FDXR, FECH, FEM1A, FEM1B, FEM1C, FER, FERMT2, FERMT3, FEZ2, FGD6, FGF11, FGF14-IT1, FGF17, FGF18, FGF2, FGF21, FGF7P3, FGF7P6, FGF8, FGF9, FGFBP3,
FGFR1, FGFR1OP2, FGFR3, FGFRL1, FGGY, FGR, FH, FHAD1, FHIP1A, FHIP2A, FHIT, FHOD1, FIBP, FICD, FIG4, FIGNL1, FIP1L1, FIS1, FITM1, FITM2, FIZ1, FJX1, FKBP10, FKBP11, FKBP14,
FKBP1A, FKBP1A-SDCBP2, FKBP2, FKBP3, FKBP4, FKBP5, FKBP6, FLCN, FLI1, FLII, FLJ13224, FLJ21408, FLJ22184, FLJ25758, FLJ30679, FLJ36000, FLJ37035, FLJ39080, FLJ42351, FLJ42627, FLJ43681, FLNB, FLNC, FLOT2, FLT3,
FLT3LG, FLVCR1, FLVCR1-DT, FLYWCH1, FLYWCH2, FMC1, FMN1, FMNL1, FMNL3, FMR1, FN3K, FN3KRP, FNBP1, FNBP4, FNDC11, FNDC3A, FNDC3B, FNDC5, FNDC8, FNIP1, FNTA, FNTB, FOS, FOSB, FOSL1,
FOSL2, FOXA3, FOXD2, FOXD4, FOXD4L1, FOXD4L3, FOXD4L4, FOXD4L5, FOXD4L6, FOXH1, FOXI1, FOXJ3, FOXK1, FOXK2, FOXM1, FOXN2, FOXN3, FOXO1, FOXO3, FOXO6, FOXP4, FOXRED1, FOXRED2, FPGS, FPGT,
FPGT-TNNI3K, FRA10AC1, FRAT1, FRAT2, FRG1, FRG1BP, FRMD5, FRMD6, FRMD8, FRMPD1, FRS2, FRS3, FRYL, FSAF1, FSCN1, FSD1, FSD1L, FSD2, FSIP1, FSIP2, FSTL3, FSTL4, FTCDNL1, FTH1, FTH1P3,
FTL, FTO, FTSJ3, FUBP1, FUBP3, FUCA1, FUCA2, FUNDC2, FUOM, FUS, FUT1, FUT2BP, FUT4, FUT7, FUT8, FUZ, FXN, FXR1, FXYD2, FYCO1, FYN, FYRD1, FYTTD1, FZD1, FZD3,
FZD5, FZD6, FZD9, FZR1, G0S2, G3BP1, G3BP2, G6PC3, G6PD, GAA, GAB1, GAB2, GAB3, GABARAP, GABARAPL1, GABPA, GABPB1, GABPB1-IT1, GABPB2, GAD1, GADD45A, GADD45B, GADD45G, GADD45GIP1, GAK,
GAL3ST2, GALC, GALE, GALK1, GALNS, GALNT1, GALNT10, GALNT11, GALNT18, GALNT2, GALNT3, GALNT4, GALNT5, GALNT6, GALNT7, GALP, GALT, GAMT, GAN, GANAB, GAPDH, GAPVD1, GARIN5A, GARRE1, GARS1,
GART, GAS5, GATAD1, GATAD2A, GATAD2B, GATB, GATC, GATD1, GATD3, GATM, GBA1, GBA1LP, GBA2, GBE1, GBF1, GCA, GCAT, GCC1, GCC2, GCFC2, GCH1, GCHFR, GCLC, GCLM, GCN1,
GCSAM, GCSH, GDAP1, GDAP2, GDE1, GDF9, GDI2, GDPGP1, GEM, GEMIN2, GEMIN4, GEMIN5, GEMIN7, GEMIN8, GEMIN8P4, GET3, GET4, GFER, GFI1, GFM1, GFM2, GFOD1, GFOD3P, GFPT1, GFRA1,
GFUS, GGA1, GGA2, GGA3, GGACT, GGCT, GGCX, GGH, GGNBP2, GGPS1, GGT3P, GGT5, GGT7, GGT8P, GGTLC1, GGTLC2, GHITM, GHR, GID4, GID8, GIGYF2, GIMAP8, GINM1, GINS2, GINS3,
GINS4, GIPC1, GIPR, GIT1, GIT2, GJA3, GJB2, GJD3, GK, GK5, GKAP1, GLB1, GLB1L, GLCCI1, GLDC, GLG1, GLI4, GLIPR1L2, GLIPR2, GLIS2, GLIS3, GLMN, GLO1, GLOD4, GLRA1,
GLRX2, GLRX3, GLRX5, GLS, GLS2, GLT8D1, GLTP, GLTPD2, GLUD1, GLUD2, GLUL, GLYCTK, GLYR1, GM2A, GMCL1, GMDS, GMEB1, GMEB2, GMFB, GMIP, GMNN, GMPPB, GMPS, GNA11, GNA12,
GNA13, GNA15, GNAI2, GNAI3, GNAL, GNAO1, GNB1, GNB1L, GNB2, GNB3, GNB4, GNB5, GNG10, GNG2, GNG3, GNG4, GNG5, GNG7, GNGT2, GNL3, GNPAT, GNPDA1, GNPNAT1, GNPTAB, GNPTG,
GNRHR2, GNS, GOLGA1, GOLGA2, GOLGA3, GOLGA4, GOLGA5, GOLGA6A, GOLGA6B, GOLGA6C, GOLGA6D, GOLGA6L10, GOLGA6L5P, GOLGA6L9, GOLGA7, GOLGA8A, GOLGA8B, GOLGA8IP, GOLGB1, GOLIM4, GOLM2, GOLPH3, GOLPH3L, GOLT1A, GOPC,
GORAB, GORASP1, GORASP2, GOSR1, GOSR2, GOT1, GOT2, GPAA1, GPALPP1, GPAM, GPAT4, GPATCH2L, GPATCH8, GPBP1, GPBP1L1, GPC1, GPCPD1, GPD1L, GPD2, GPER1, GPHN, GPHRA, GPHRB, GPI, GPN1,
GPN2, GPN3, GPR107, GPR108, GPR132, GPR135, GPR137, GPR137C, GPR146, GPR148, GPR150, GPR157, GPR15LG, GPR160, GPR176, GPR18, GPR180, GPR183, GPR20, GPR25, GPR55, GPR62, GPR65, GPRC5C, GPS2,
GPT2, GPX1, GPX4, GRAMD1A, GRAMD1C, GRAMD2A, GRAMD2B, GRAMD4, GRAP, GRAPL, GRB2, GRB7, GRHPR, GRID1, GRIN2A, GRIN3B, GRINA, GRK1, GRK2, GRK3, GRK4, GRK5, GRK6, GRM8, GRN,
GRPEL1, GRPEL2, GRSF1, GRWD1, GSAP, GSDMD, GSDME, GSE1, GSK3A, GSK3B, GSN, GSPT1, GSR, GSS, GSTA4, GSTCD, GSTK1, GSTM1, GSTM2P1, GSTM4, GSTO2, GSTP1, GSTZ1, GTF2A1, GTF2A2,
GTF2B, GTF2E1, GTF2E2, GTF2H1, GTF2H2, GTF2H2B, GTF2H2C, GTF2H2C_2, GTF2H3, GTF2H5, GTF2I, GTF2IP1, GTF2IRD2, GTF2IRD2B, GTF3A, GTF3C2, GTF3C3, GTF3C4, GTF3C5, GTF3C6, GTPBP1, GTPBP10, GTPBP3, GTPBP4, GTPBP8,
GTSE1, GTSE1-DT, GUCD1, GUK1, GUSB, GUSBP1, GUSBP11, GUSBP15, GUSBP2, GUSBP3, GUSBP4, GUSBP5, GUSBP9, GXYLT1, GYG1, GYG2, GYPC, GYS1, H1-0, H1-10, H1-10-AS1, H1-2, H1-3, H1-4, H1-5,
H1-9P, H2AB1, H2AB2, H2AB3, H2AC11, H2AC12, H2AC13, H2AC14, H2AC15, H2AC16, H2AC17, H2AC18, H2AC19, H2AC20, H2AC21, H2AC25, H2AC4, H2AC6, H2AC7, H2AC8, H2AJ, H2AX, H2AZ1, H2AZ2, H2BC10,
H2BC11, H2BC12, H2BC13, H2BC14, H2BC15, H2BC17, H2BC18, H2BC20P, H2BC21, H2BC26, H2BC3, H2BC4, H2BC5, H2BC6, H2BC7, H2BC8, H2BC9, H2BP1, H3-3A, H3-3B, H3-4, H3-5, H3C1, H3C10, H3C11,
H3C12, H3C13, H3C14, H3C15, H3C2, H3C3, H3C4, H3C7, H3C8, H3P6, H4C1, H4C11, H4C12, H4C13, H4C14, H4C15, H4C16, H4C2, H4C3, H4C4, H4C5, H4C6, H4C8, H4C9, H6PD,
HAAO, HABP4, HACD1, HACD2, HACD4, HACE1, HACL1, HACL2, HADH, HADHA, HADHB, HAGH, HAGHL, HAPLN3, HAPSTR1, HARBI1, HASPIN, HAUS2, HAUS4, HAUS5, HAUS8, HAX1, HBA2, HBQ1, HBS1L,
HBZ, HCAR1, HCFC1, HCFC1R1, HCFC2, HCG11, HCG18, HCK, HCLS1, HCN2, HCRT, HCST, HDAC1, HDAC10, HDAC11, HDAC2, HDAC3, HDAC4, HDAC5, HDAC6, HDAC7, HDDC2, HDDC3, HDGF, HDGFL2,
HDGFL3, HDHD3, HDHD5-AS1, HDIP1, HDLBP, HEATR3, HEATR5A, HEATR6, HEBP2, HECA, HECTD1, HECTD2, HECTD3, HECTD4, HEG1, HELLS, HELQ, HEMK1, HEMK2, HENMT1, HERC1, HERC2, HERC2P2, HERC2P3, HERC2P4,
HERC2P7, HERC2P9, HERC3, HERC4, HERC5, HERC6, HERPUD1, HERPUD2, HES1, HES3, HES4, HES6, HES7, HEXA, HEXA-AS1, HEXB, HEXD, HEXIM1, HEXIM2, HEY1, HEY2, HGFAC, HGH1, HGSNAT, HHAT,
HHEX, HIBADH, HIC1, HIC2, HID1, HIF1A, HIF1A-AS2, HIF1AN, HIGD1A, HIGD2A, HILPDA, HINT1, HINT2, HINT3, HIPK1, HIPK2, HIPK3, HIRA, HIRIP3, HIVEP1, HIVEP2, HJURP, HLA-DMA, HLA-DQA1, HLA-DRB5,
HLA-E, HLA-H, HLA-L, HLCS, HM13, HMBOX1, HMBS, HMCES, HMG20A, HMGA1, HMGB1, HMGB2, HMGCL, HMGCR, HMGCS1, HMGN1, HMGN2, HMGN3, HMGN4, HMGXB3, HMHB1, HMMR, HMOX1, HMOX2, HMSD,
HMX3, HNRNPA0, HNRNPA1, HNRNPA1L2, HNRNPA1P10, HNRNPA2B1, HNRNPA3, HNRNPAB, HNRNPC, HNRNPD, HNRNPDL, HNRNPF, HNRNPH1, HNRNPH3, HNRNPK, HNRNPL, HNRNPLL, HNRNPM, HNRNPR, HNRNPU, HNRNPUL1, HNRNPUL2, HNRNPUL2-BSCL2, HOMER1, HOMEZ,
HOOK1, HOOK2, HOOK3, HOXB2, HOXB9, HOXC4, HOXC5, HOXC6, HP1BP3, HPCAL1, HPD, HPDL, HPF1, HPRT1, HPS1, HPS3, HPS4, HPS5, HPS6, HPSE, HPSE2, HRAS, HRC, HRH3, HS1BP3,
HS2ST1, HS3ST1, HS3ST3B1, HS6ST1, HSBP1, HSBP1L1, HSCB, HSD11B1L, HSD11B2, HSD17B10, HSD17B11, HSD17B12, HSD17B14, HSD17B4, HSD17B7, HSD17B7P2, HSD52, HSDL1, HSF1, HSF2BP, HSF4, HSF5, HSH2D, HSP90AA1, HSP90AB1,
HSP90B1, HSPA12A, HSPA14, HSPA1L, HSPA2, HSPA4, HSPA4L, HSPA5, HSPA6, HSPA7, HSPA8, HSPA9, HSPB1, HSPB2, HSPB3, HSPB7, HSPBAP1, HSPBP1, HSPD1, HSPE1, HSPE1-MOB4, HSPG2, HSPH1, HTATIP2, HTATSF1,
HTR2B, HTR5A, HTR7, HTRA1, HTRA2, HTRA4, HTT, HTT-AS, HUS1, HUWE1, HYAL3, HYCC1, HYOU1, HYPK, IAH1, IARS1, IARS2, IBA57, ICA1L, ICAM1, ICAM2, ICAM3, ICAM4, ICE1, ICE2,
ICMT, ICOSLG, ID1, ID2, ID3, IDE, IDH1, IDH2, IDH3A, IDH3B, IDH3G, IDI1, IDNK, IDS, IDUA, IER2, IER3, IER5, IER5L, IFFO2, IFI16, IFI27L1, IFI30, IFIH1, IFIT2,
IFIT5, IFITM1, IFITM2, IFITM3, IFNA10, IFNA13, IFNAR1, IFNAR2, IFNGR1, IFNGR2, IFRD2, IFT122, IFT140, IFT20, IFT25, IFT38, IFT46, IFT70A, IFT70B, IFT74, IFT80, IFT88, IGF1R, IGF2BP3, IGF2R,
IGFBP4, IGFLR1, IGHMBP2, IGSF9B, IKBIP, IKBKB, IKBKE, IKZF1, IKZF2, IKZF3, IKZF5, IL10RA, IL10RB, IL11RA, IL12A, IL15, IL15RA, IL17C, IL17D, IL17RA, IL17RB, IL17RC, IL17REL, IL20RA, IL21R,
IL23R, IL24, IL27, IL27RA, IL2RB, IL2RG, IL32, IL4, IL40, IL4I1, IL4R, IL6R, IL6ST, IL7, ILDR1, ILDR2, ILF2, ILF3, ILK, ILKAP, ILRUN, IMMP2L, IMMT, IMP3, IMP4,
IMPA1, IMPA2, IMPDH1, IMPDH2, INAFM1, INCA1, ING1, ING2, ING3, ING5, INHA, INKA1, INKA2, INO80, INO80C, INO80D, INO80E, INPP1, INPP4A, INPP5A, INPP5D, INPP5E, INPP5F, INPP5K, INPPL1,
INSC, INSIG1, INSM2, INSR, INTS1, INTS10, INTS11, INTS12, INTS13, INTS14, INTS15, INTS2, INTS4, INTS4P1, INTS4P2, INTS5, INTS6, INTS6L, INTS7, INTS8, INTS9, INVS, IPCEF1, IPMK, IPO11,
IPO13, IPO4, IPO7, IPO8, IPO9, IPPK, IQCB1, IQCC, IQCE, IQCH, IQCK, IQGAP1, IQGAP2, IQSEC1, IQSEC3, IQUB, IRAG1-AS1, IRAG2, IRAK1, IRAK1BP1, IRAK3, IREB2, IRF1, IRF2, IRF2BP1,
IRF2BP2, IRF2BPL, IRF3, IRF4, IRF5, IRF7, IRF8, IRF9, IRGM, IRGQ, IRS1, IRS2, IRX5, ISCA1, ISCU, ISG15, ISG20, ISM2, ISOC1, ISOC2, IST1, ISX, ISY1, ISY1-RAB43, ISYNA1,
ITCH, ITFG1, ITFG2, ITGA3, ITGA4, ITGA6, ITGAL, ITGAV, ITGB1, ITGB1BP1, ITGB2, ITGB3, ITGB3BP, ITGB4, ITGB5, ITGB7, ITGB8, ITM2B, ITM2C, ITPK1, ITPK1-AS1, ITPKA, ITPKC, ITPR1, ITPR2,
ITPR3, ITPRID2, ITPRIPL2, ITSN1, ITSN2, IVD, IVNS1ABP, IYD, IZUMO4, JADE1, JADE2, JADE3, JAG1, JAG2, JAGN1, JAK1, JAK2, JAK3, JAM2, JDP2, JKAMP, JMJD1C, JMJD4, JMJD6, JMJD7,
JMJD7-PLA2G4B, JMJD8, JMY, JOSD1, JPH1, JPT1, JPT2, JPX, JRK, JSRP1, JTB, JUN, JUNB, JUND, KANK1, KANK2, KANSL1L, KANSL2, KANSL3, KARS1, KAT14, KAT2B, KAT5, KAT6A, KAT6B,
KAT7, KAT8, KATNA1, KATNAL1, KATNB1, KATNBL1, KAZALD1, KBTBD2, KBTBD3, KBTBD4, KBTBD7, KBTBD8, KCMF1, KCNA2, KCNA3, KCNAB2, KCNC3, KCNH2, KCNH3, KCNH8, KCNIP2, KCNJ11, KCNJ12, KCNJ2, KCNJ4,
KCNK1, KCNK13, KCNK6, KCNMA1, KCNN4, KCNQ1OT1, KCNQ5, KCTD10, KCTD11, KCTD12, KCTD13, KCTD18, KCTD2, KCTD20, KCTD21, KCTD3, KCTD5, KCTD6, KCTD7, KCTD9, KDELR2, KDELR3, KDF1, KDM1A, KDM1B,
KDM2A, KDM3A, KDM3B, KDM4A, KDM4B, KDM4C, KDM5B, KDM5C, KDM6A, KDM7A, KDM8, KDSR, KEAP1, KGD4, KHDC4, KHDRBS1, KHDRBS3, KHK, KHNYN, KIAA0232, KIAA0319, KIAA0319L, KIAA0513, KIAA0586, KIAA0753,
KIAA0930, KIAA1191, KIAA1328, KIAA1549, KIAA1586, KIAA1958, KIAA2013, KICS2, KIF11, KIF13A, KIF13B, KIF14, KIF16B, KIF18B, KIF19, KIF1B, KIF1C, KIF21A, KIF21B, KIF22, KIF23, KIF26B, KIF27, KIF2A, KIF3A,
KIF4A, KIF5B, KIF9, KIFC2, KIFC3, KIN, KIR2DL1, KIR2DL3, KIR2DS4, KIR3DL1, KIR3DL2, KISS1R, KIZ, KL, KLC1, KLC2, KLC3, KLC4, KLF1, KLF10, KLF11, KLF12, KLF13, KLF16, KLF2,
KLF3, KLF4, KLF6, KLF7, KLF9, KLHDC1, KLHDC2, KLHDC3, KLHDC4, KLHDC7A, KLHDC7B, KLHDC8B, KLHDC9, KLHL10, KLHL11, KLHL12, KLHL15, KLHL17, KLHL18, KLHL2, KLHL20, KLHL21, KLHL22, KLHL23, KLHL24,
KLHL26, KLHL27, KLHL28, KLHL29, KLHL30, KLHL31, KLHL32, KLHL35, KLHL36, KLHL40, KLHL41, KLHL42, KLHL6, KLHL7, KLHL8, KLK11, KLK15, KLKP1, KLLN, KMT2A, KMT2C, KMT2D, KMT2E, KMT5A, KMT5B,
KMT5C, KNL1, KNOP1, KNTC1, KPNA1, KPNA2, KPNA3, KPNA4, KPNA5, KPNB1, KPTN, KRABD3, KRABD4, KRABD5, KRAS, KRCC1, KREMEN1, KREMEN2, KRI1, KRIT1, KRR1, KRT8, KRT80, KRTAP1-3, KRTAP1-4,
KRTAP1-5, KRTAP10-12, KRTAP10-4, KRTAP10-6, KRTAP10-7, KRTAP16-1, KRTAP2-1, KRTAP2-2, KRTAP2-4, KRTAP4-1, KRTAP4-11, KRTAP4-12, KRTAP4-2, KRTAP4-3, KRTAP4-4, KRTAP4-6, KRTAP4-7, KRTAP4-8, KRTAP4-9, KRTAP5-3, KRTAP5-4, KRTAP5-5, KRTAP5-6, KRTAP5-7, KRTAP5-8,
KRTAP5-9, KRTAP9-1, KRTAP9-2, KRTAP9-3, KRTAP9-4, KRTAP9-8, KRTAP9-9, KRTCAP2, KSR1, KSR2, KTI12, KTN1, KTN1-AS1, KXD1, KYAT1, KYAT3, L2HGDH, L3HYPDH, L3MBTL2, L3MBTL4, LACC1, LACTB, LACTB2, LAGE3, LAMA2,
LAMA5, LAMB4, LAMC1, LAMP1, LAMP3, LAMTOR1, LAMTOR2, LAMTOR4, LAMTOR5, LANCL1, LANCL2, LAP3, LAPTM4B, LAPTM5, LARGE1, LARP1B, LARP6, LARS1, LASP1, LAT, LAT2, LATS1, LATS2, LAX1, LBH,
LBR, LBX2, LCA5L, LCE3A, LCK, LCLAT1, LCMT1, LCMT2, LCOR, LCORL, LCP1, LDAH, LDB1, LDB3, LDHA, LDHB, LDHC, LDLR, LDLRAD3, LDLRAP1, LEFTY1, LEFTY2, LEKR1, LEMD2, LEMD3,
LENG1, LENG8, LENG9, LEPR, LEPROT, LEPROTL1, LETM1, LETMD1, LFNG, LGALS1, LGALS12, LGALS14, LGALS17A, LGALS3, LGALS7, LGALS8-AS1, LGALS9, LGALS9B, LGALS9C, LGALSL, LGMN, LGR5, LHFPL2, LHFPL6, LIAS,
LIG1, LIG3, LIG4, LILRB1, LILRB4, LILRP2, LIM2, LIMA1, LIMD1, LIMD2, LIME1, LIMK1, LIMK2, LIMS1, LIMS3, LIMS3-LOC440895, LIMS4, LIN52, LIN54, LIN7B, LIN7C, LIN9, LINC00029, LINC00115, LINC00200,
LINC00235, LINC00239, LINC00240, LINC00265, LINC00273, LINC00304, LINC00324, LINC00336, LINC00339, LINC00426, LINC00466, LINC00467, LINC00471, LINC00494, LINC00515, LINC00526, LINC00612, LINC01011, LINC01465, LINC01547, LINC01621, LINC01816, LINC02716, LINC02870, LINC02878,
LINC02908, LINC02909, LINC03033, LINC03042, LIPA, LIPT1, LIPT2, LITAF, LLGL2, LMAN1, LMAN2, LMBR1, LMBRD1, LMF2, LMLN, LMNB1, LMNB2, LMNTD2, LMO4, LMOD1, LMOD2, LMTK2, LNP1, LNPEP, LNPK,
LNX2, LOC100093631, LOC100128164, LOC100128398, LOC100128573, LOC100128682, LOC100129046, LOC100129361, LOC100129917, LOC100129931, LOC100130093, LOC100130451, LOC100130691, LOC100130872, LOC100130950, LOC100130987, LOC100130992, LOC100131564, LOC100131655, LOC100131691, LOC100132077, LOC100132111, LOC100132352, LOC100132356, LOC100132741,
LOC100132891, LOC100133091, LOC100133315, LOC100133920, LOC100134368, LOC100134868, LOC100190986, LOC100240735, LOC100270746, LOC100272216, LOC100272217, LOC100287015, LOC100287036, LOC100287042, LOC100288069, LOC100288181, LOC100288778, LOC100288842, LOC100288846, LOC100288974, LOC100289230, LOC100289361, LOC100289495, LOC100289511, LOC100289561,
LOC100289650, LOC100294362, LOC100379224, LOC100499194, LOC100499489, LOC100505622, LOC100506023, LOC100506083, LOC100506207, LOC100506469, LOC100506713, LOC100506746, LOC100506801, LOC100506804, LOC100506844, LOC100506990, LOC100507053, LOC100507217, LOC100507250, LOC100507346, LOC100507373, LOC100507501, LOC100507557, LOC100507564, LOC100507600,
LOC100507634, LOC100630918, LOC100630923, LOC113230, LOC115110, LOC143666, LOC145783, LOC148413, LOC150776, LOC152225, LOC153684, LOC154761, LOC155060, LOC202181, LOC220729, LOC256880, LOC257396, LOC283194, LOC283710, LOC283922, LOC284023, LOC284080, LOC284412, LOC284648, LOC284837,
LOC285074, LOC286059, LOC286190, LOC339166, LOC339807, LOC339874, LOC344967, LOC374443, LOC388242, LOC389247, LOC389765, LOC389906, LOC391322, LOC392232, LOC399815, LOC400927, LOC400958, LOC401010, LOC401052, LOC439994, LOC440028, LOC440434, LOC440600, LOC440700, LOC441242,
LOC442132, LOC541473, LOC554206, LOC606724, LOC613037, LOC613038, LOC63930, LOC642236, LOC642361, LOC642846, LOC642852, LOC643339, LOC644172, LOC644656, LOC644961, LOC645166, LOC645513, LOC646626, LOC646762, LOC646862, LOC646938, LOC648987, LOC652276, LOC653486, LOC654342,
LOC727710, LOC728175, LOC728323, LOC728554, LOC728613, LOC728739, LOC728743, LOC728752, LOC729603, LOC729966, LOC729970, LOC730101, LOC81691, LOC91450, LOC93622, LOH12CR2, LONP1, LONP2, LONRF1, LONRF3, LOXL3, LPAR1, LPAR2, LPCAT1, LPCAT3,
LPCAT4, LPIN1, LPIN2, LPIN3, LPXN, LRATD1, LRBA, LRCH1, LRCH3, LRCH4, LRFN4, LRIF1, LRIG2, LRIG3, LRP10, LRP11, LRP12, LRP5, LRP6, LRP8, LRPAP1, LRPPRC, LRR1, LRRC1, LRRC10B,
LRRC14, LRRC14B, LRRC20, LRRC24, LRRC25, LRRC26, LRRC27, LRRC28, LRRC30, LRRC32, LRRC34, LRRC37A3, LRRC40, LRRC41, LRRC42, LRRC43, LRRC45, LRRC46, LRRC47, LRRC56, LRRC57, LRRC58, LRRC59, LRRC61, LRRC73,
LRRC8A, LRRC8B, LRRC8C, LRRC8C-DT, LRRC8D, LRRCC1, LRRFIP1, LRRFIP2, LRRIQ3, LRRK1, LRRK2, LRSAM1, LRTM2, LRWD1, LSM1, LSM10, LSM11, LSM12, LSM14A, LSM14B, LSM3, LSM4, LSM5, LSM6, LSM7,
LSP1, LSR, LSS, LTA4H, LTAP1, LTB4R, LTB4R2, LTBP2, LTK, LTN1, LTO1, LTV1, LUC7L, LUC7L2, LUC7L3, LURAP1L, LY6E, LY6E-DT, LY75, LY75-CD302, LY86, LY9, LY96, LYAR, LYL1,
LYN, LYPD6B, LYPLA1, LYPLA2, LYRM1, LYRM2, LYRM9, LYSET, LYSMD2, LYSMD3, LYSMD4, LYST, LZIC, LZTR1, LZTS2, M6PR, MAB21L4, MACC1, MACF1, MACIR, MACO1, MACROD1, MACROH2A1, MAD1L1, MAD2L1,
MADD, MAEA, MAF1, MAFA, MAFF, MAFG, MAFG-AS1, MAFK, MAGEF1, MAGI3, MAGIX, MAGOH, MAIP1, MAK16, MAL, MALAT1, MALSU1, MALT1, MAML1, MAML3, MAMSTR, MAN1A1, MAN1A2, MAN1B1, MAN2A1,
MAN2A2, MAN2B1, MAN2B2, MAN2C1, MANBA, MANBAL, MANEAL, MANF, MAP1B, MAP1LC3B, MAP1LC3B2, MAP2, MAP2K1, MAP2K2, MAP2K4, MAP2K5, MAP2K7, MAP3K1, MAP3K11, MAP3K12, MAP3K13, MAP3K14, MAP3K20, MAP3K21, MAP3K3,
MAP3K4, MAP3K5, MAP3K6, MAP3K7, MAP3K8, MAP3K9, MAP4, MAP4K1, MAP4K2, MAP4K3, MAP4K5, MAP6D1, MAP7, MAP7D1, MAP7D2, MAPDA, MAPK1, MAPK11, MAPK12, MAPK13, MAPK14, MAPK1IP1L, MAPK3, MAPK4, MAPK6,
MAPK7, MAPK8, MAPK8IP3, MAPK9, MAPKAP1, MAPKAPK3, MAPKAPK5, MAPKAPK5-AS1, MAPKBP1, MAPRE1, MARCHF10, MARCHF2, MARCHF3, MARCHF6, MARCHF7, MARCHF8, MARCHF9, MARCKS, MARCKSL1, MARK3, MARS1, MARS2, MARVELD1, MARVELD2, MAST1,
MAST2, MAST3, MAST4, MASTL, MAT2A, MATCAP1, MATCAP2, MATK, MATR3, MAU2, MAVS, MAZ, MB21D2, MBD1, MBD2, MBD3, MBD4, MBD6, MBLAC1, MBLAC2, MBNL1, MBOAT1, MBOAT7, MBP, MBTD1,
MBTPS1, MBTPS2, MC1R, MC5R, MCAM, MCAT, MCCC1, MCCC2, MCEE, MCF2L, MCF2L2, MCFD2, MCIDAS, MCL1, MCM2, MCM3, MCM3AP, MCM3AP-AS1, MCM4, MCM5, MCM6, MCM7, MCM8, MCMBP, MCOLN1,
MCOLN2, MCOLN3, MCPH1, MCRIP1, MCRIP2, MCU, MCUB, MCUR1, MDC1, MDFIC, MDH1B, MDH2, MDK, MDM2, MDM4, MDN1, MDP1, ME1, ME2, MEA1, MEAF6, MEAK7, MECP2, MECR, MED10,
MED12L, MED13, MED14, MED15, MED16, MED17, MED18, MED21, MED22, MED23, MED25, MED26, MED29, MED4, MED8, MED9, MEF2A, MEF2B, MEF2C, MEF2D, MEGF10, MEGF8, MEGF9, MEIG1, MEIS2,
MEIS3, MELK, MELTF, MELTF-AS1, MEMO1, MEN1, MEPCE, MERTK, MESD, MESP1, MESP2, METAP1, METAP1D, METAP2, METRNL, METTL1, METTL13, METTL16, METTL21A, METTL22, METTL23, METTL25, METTL26, METTL2A, METTL2B,
METTL4, METTL5, METTL8, METTL9, MEX3C, MEX3D, MFAP1, MFAP3, MFHAS1, MFN1, MFN2, MFNG, MFSD11, MFSD12, MFSD2A, MFSD6, MFSD6L, MFSD8, MGA, MGAT1, MGAT2, MGAT3, MGAT4B, MGAT5, MGAT5B,
MGC12916, MGC16275, MGC72080, MGLL, MGME1, MGMT, MGP, MGRN1, MGST3, MIA-RAB4B, MIA2, MIA3, MIAT, MIB1, MIB2, MICAL1, MICAL2, MICALL1, MICOS10, MICOS10-NBL1, MICOS13, MICU1, MICU2, MICU3, MIDEAS,
MIDN, MIEF1, MIEF2, MIEN1, MIF, MIF4GD, MIGA2, MIIP, MINDY1, MINDY2, MINK1, MINPP1, MIOS, MIPEP, MIR100HG, MIR107, MIR1181, MIR1184-1, MIR1184-2, MIR1184-3, MIR1204, MIR1225, MIR124-3, MIR1244-1, MIR1247,
MIR128-1, MIR1281, MIR1282, MIR1286, MIR129-1, MIR1292, MIR1307, MIR130B, MIR1324, MIR138-2, MIR139, MIR141, MIR142, MIR148A, MIR150, MIR152, MIR153-1, MIR1538, MIR1539, MIR155, MIR155HG, MIR17, MIR17HG, MIR181A2HG, MIR18A,
MIR1908, MIR190A, MIR191, MIR1913, MIR1914, MIR1915, MIR1915HG, MIR193A, MIR19A, MIR200C, MIR206, MIR21, MIR210, MIR210HG, MIR2110, MIR219A1, MIR22, MIR22HG, MIR23A, MIR23AHG, MIR24-2, MIR27A, MIR2861, MIR29A, MIR301B,
MIR3131, MIR3138, MIR3143, MIR3150A, MIR3150B, MIR3153, MIR3175, MIR3176, MIR3177, MIR3178, MIR3179-1, MIR3179-2, MIR3179-3, MIR3180-1, MIR3180-2, MIR3180-3, MIR3180-4, MIR3180-5, MIR3184, MIR3187, MIR3188, MIR3189, MIR3190, MIR3191, MIR3199-1,
MIR3199-2, MIR3202-1, MIR3202-2, MIR320A, MIR337, MIR339, MIR345, MIR34A, MIR3609, MIR3613, MIR3615, MIR3621, MIR3648-1, MIR3649, MIR3651, MIR3652, MIR3656, MIR3659, MIR365A, MIR3661, MIR3662, MIR3665, MIR3667HG, MIR3675, MIR3678,
MIR3684, MIR3687-1, MIR3689A, MIR3689B, MIR3689C, MIR3689D1, MIR3689D2, MIR3689E, MIR3689F, MIR375, MIR378D2, MIR3909, MIR3912, MIR3913-1, MIR3913-2, MIR3917, MIR3925, MIR3928, MIR3936HG, MIR3939, MIR3944, MIR3960, MIR423, MIR425, MIR4251,
MIR4252, MIR4265, MIR4269, MIR4278, MIR4285, MIR4292, MIR4321, MIR4322, MIR4323, MIR4426, MIR4434, MIR4435-1, MIR4435-2, MIR4437, MIR4440, MIR4449, MIR4453, MIR4453HG, MIR4456, MIR4461, MIR4462, MIR4466, MIR4469, MIR4470, MIR4479,
MIR4482, MIR4485, MIR4488, MIR4489, MIR4493, MIR4498, MIR4505, MIR4513, MIR4515, MIR4516, MIR4519, MIR4520-1, MIR4520-2, MIR4521, MIR4522, MIR4523, MIR4526, MIR4530, MIR4531, MIR4532, MIR4635, MIR4638, MIR4645, MIR4647, MIR4651,
MIR4659A, MIR4659B, MIR4666A, MIR4672, MIR4674, MIR4678, MIR4687, MIR4707, MIR4710, MIR4724, MIR4727, MIR4734, MIR4736, MIR4737, MIR4738, MIR4741, MIR4750, MIR4754, MIR4767, MIR4784, MIR4787, MIR4795, MIR486-1, MIR491, MIR564
